Compound: DNDI1417400
Species: Homo sapiens
Database: DGIdb

Targets (11):
- ATXN2 (ataxin 2): DTC
- GMNN (geminin DNA replication inhibitor): DTC
- IDH1 (isocitrate dehydrogenase (NADP(+)) 1): DTC
- KMT2A (lysine methyltransferase 2A): DTC
- MEN1 (menin 1): DTC
- NFE2L2 (NFE2 like bZIP transcription factor 2): DTC
- PLK1 (polo like kinase 1): DTC
- S1PR1 (sphingosine-1-phosphate receptor 1): DTC
- S1PR4 (sphingosine-1-phosphate receptor 4): DTC
- SMAD3 (SMAD family member 3): DTC
- VDR (vitamin D receptor): DTC
